GO term: neural plate development
Species: Xenopus tropicalis
Database: Gene Ontology annotations
Description: The process whose specific outcome is the progression of the neural plate over time, from its formation to the mature structure. The neural plate is a flat, thickened layer of ectodermal cells. The underlying dorsal mesoderm signals the ectodermal cells above it to elongate into columnar neural plate cells. The neural plate subsequently develops into the neural tube, which gives rise to the central nervous system.
Identifier: GO:0001840
Parent terms: is a epithelium development; part of chordate embryonic development
Aspect: biological process
Evidence codes: IMP mutant phenotype; ISS sequence or structural similarity

Genes annotated directly (5):
- clk3 (CDC like kinase 3): acts upstream of or within, IMP PMID:34146908
- irx2 (iroquois homeobox 2): acts upstream of or within, ISS
- irx3 (iroquois homeobox 3): acts upstream of or within, ISS
- clk2 (CDC like kinase 2): acts upstream of or within, IMP PMID:34146908
- clk1 (CDC like kinase 1): acts upstream of or within, IMP PMID:34146908
